Regulator: HDAC8 (histone deacetylase 8)
Species: Homo sapiens
Database: RegNetwork

Targets (4):
- H3-4 (H3.4 histone, cluster member)
- H4C16 (H4 histone 16)
- PRKACA (protein kinase cAMP-activated catalytic subunit alpha)
- RUNX1T1 (RUNX1 partner transcriptional co-repressor 1)
